Organism: Sus scrofa
Source: Gene Ontology annotations
Aspect: biological process
Evidence codes: IEA electronic annotation

Genes annotated directly (1):
- CHRNA7 (cholinergic receptor nicotinic alpha 7 subunit): involved in, IEA

GO term: regulation of synapse structural plasticity
Any process that modulates the frequency, rate or extent of synapse structural plasticity. Synapse structural plasticity is a type of cytoskeletal remodeling; this remodeling is induced by stimuli that can lead to long term potentiation and it can be activity-dependent or -independent. Examples of cytoskeletal changes include the formation of new spines and increase in spine size; this can be accompanied by the insertion of greater numbers of glutamate (or other neurotransmitter) receptors into the post-synaptic membrane.
Identifier: GO:0051823
Synonyms: regulation of synaptic structural plasticity
Parent terms: is a regulation of synapse organization
